# homodimeric

Organism: Homo sapiens
Source: Harmonizome dataset GeneRIF Biological Term Annotations
Set type: biological term
Association: gene-biological term associations from literature-supported statements describing functions of genes
Measurement: association by literature curation

Genes (45):
CPOX RAD18 UBE2B SOD1 CLCN5 IL6 S100A14 USO1 CD40LG PARK7 PANK3 PANK1 CD40 ADORA3 IL17F KIF17 IL17A PDGFB BIN1 CLEC5A MRAP TYMS ANO1 CISD1 IL17RA
S100A5 PAPPA IFNAR2 GARS1 APOA1 LRRFIP1 STC2 MAX OLR1 CIDEC MYC ACSL6 AXIN1 EPO GDF5 STAT3 PANK2 TYK2 WDHD1 IL5
